Membranoproliferative Glomerulonephritis, Type III
Homo sapiens, DisGeNET, curated associations

UMLS: C1720821
Class: Disease or Syndrome

Associated genes (6):
- CFH (complement factor H): score 0.50; CTD, ORPHANET; 2 papers
- ALB (albumin): score 0.30; CTD; 1 papers
- C1QA (complement C1q A chain): score 0.30; CTD; 1 papers
- PON1 (paraoxonase 1): score 0.30; CTD; 1 papers
- DGKE (diacylglycerol kinase epsilon): score 0.30; ORPHANET; 1 papers
- TSLP (thymic stromal lymphopoietin): score 0.30; CTD; 1 papers
